Organism: Arabidopsis thaliana
Source: Gene Ontology annotations
Aspect: molecular function
Evidence codes: IBA biological aspect of ancestor; IDA direct assay; IMP mutant phenotype

Genes annotated directly (7):
- RRA3 (Nucleotide-diphospho-sugar transferase family protein): enables, IMP PMID:21680836; IBA
- AT3G18180 (Glycosyltransferase family 61 protein): enables, IDA PMID:41001967
- AT2G41640 (Glycosyltransferase family 61 protein): enables, IDA PMID:41001967
- XEG113 (xyloglucanase 113): enables, IMP PMID:19667208; IBA
- AT3G57380 (Glycosyltransferase family 61 protein): enables, IDA PMID:41001967
- RRA2 (Nucleotide-diphospho-sugar transferase family protein): enables, IBA
- RRA1 (Nucleotide-diphospho-sugar transferase family protein): enables, IBA

Further genes annotated to more specific terms (1):
- UGT78D3 (UDP-glucosyl transferase 78D3)

GO term: arabinosyltransferase activity
Catalysis of the transfer of an arabinosyl group from one compound (donor) to another (acceptor).
Identifier: GO:0052636
Synonyms: arabinosyl transferase activity
Parent terms: is a pentosyltransferase activity
Child terms with annotated genes: flavonol 3-O-arabinosyltransferase activity (1)
